Organism: Homo sapiens
Source: DisGeNET, curated associations
Class: Neoplastic Process

Associated genes (5):
- PAX3 (paired box 3): score 1.00; CTD, GENOMICS_ENGLAND, ORPHANET; 2 papers
- FOXO1 (forkhead box O1): score 0.80; CTD, GENOMICS_ENGLAND, ORPHANET; 1 papers
- PAX7 (paired box 7): score 0.80; CTD, GENOMICS_ENGLAND, ORPHANET; 1 papers
- WWTR1 (WW domain containing transcription regulator 1): score 0.31; CTD; 1 papers
- TP73 (tumor protein p73): score 0.30; CTD; 1 papers

Disease: Alveolar rhabdomyosarcoma
UMLS: C0206655
